C1orf109
Homo sapiens, miEAA, NPInter mature

microRNAs (73):
hsa-miR-4782-5p, hsa-miR-543, hsa-miR-211-5p, hsa-miR-375-3p, hsa-miR-3156-5p, hsa-miR-1251-5p, hsa-miR-181c-3p, hsa-miR-376b-3p, hsa-miR-200b-5p, hsa-miR-223-3p, hsa-miR-559, hsa-miR-200c-3p, hsa-miR-548i, hsa-miR-200a-5p, hsa-miR-4429, hsa-miR-548j-5p, hsa-miR-212-5p, hsa-miR-320d, hsa-miR-181b-5p, hsa-miR-548l, hsa-miR-548h-5p, hsa-miR-2114-3p, hsa-miR-548d-3p, hsa-miR-181d-5p, hsa-miR-320c,
hsa-miR-429, hsa-miR-188-3p, hsa-miR-548b-3p, hsa-miR-664a-3p, hsa-miR-590-3p, hsa-miR-125b-5p, hsa-miR-802, hsa-miR-579-3p, hsa-miR-369-3p, hsa-miR-330-3p, hsa-miR-1284, hsa-miR-374b-3p, hsa-miR-423-5p, hsa-miR-548u, hsa-miR-320b, hsa-miR-582-3p, hsa-miR-326, hsa-miR-181b-3p, hsa-miR-101-3p, hsa-miR-548a-5p, hsa-miR-181a-3p, hsa-miR-4262, hsa-miR-655-3p, hsa-miR-561-3p, hsa-miR-34c-3p,
hsa-miR-3144-3p, hsa-miR-4314, hsa-miR-331-3p, hsa-miR-219a-5p, hsa-miR-1224-3p, hsa-miR-141-3p, hsa-miR-548w, hsa-miR-216a-3p, hsa-miR-135b-5p, hsa-miR-548c-3p, hsa-miR-3148, hsa-miR-374a-3p, hsa-miR-296-3p, hsa-miR-670-5p, hsa-miR-204-5p, hsa-miR-3184-3p, hsa-miR-376a-3p, hsa-miR-374c-5p, hsa-miR-1306-3p, hsa-miR-335-3p, hsa-miR-186-3p, hsa-miR-494-3p, hsa-miR-410-3p
